# bone osteosarcoma

Organism: Rattus norvegicus
Source: Alliance of Genome Resources disease annotations
Evidence codes: IEA electronic annotation

An osteosarcoma that is an usually aggressive malignant bone-forming mesenchymal neoplasm arising from the bone. It may arise de novo or from a pre-existing lesion of the bone. Pain and a palpable mass are the most frequent clinical sign and symptom. It may spread to other anatomic sites, particularly the lungs.

Associated genes (1):
- Efemp2 (EGF-like fibulin extracellular matrix protein 2): marker via orthology, IEA based on EFEMP2 (Hsa)

Identifier: DOID:3376
Synonyms: osteosarcoma of bone; primary osteosarcoma of bone
Parent terms: is a osteosarcoma
